SNN (Homo sapiens): relations recorded in MSigDB transcription factor motif sets

SNN has its expression controlled by ARNT; LEF1; MYC; OR5I1; REPIN1.